Organism: Homo sapiens
Source: ChEA3 tissue library, urinary
Content: genes co-expressed with the factor in samples of this tissue

Co-expressed genes (300):
SIX2 UNCX ECEL1 EYA1 BMPER NNAT ST8SIA2 CNTFR ELAVL4 MMP23B RP11-57G22.1 CHRNA1 TMEM100 PLPPR3 COL9A2 SHD WASF3 SLIT1 ROR2 HOXC5 CITED1 HOXA5 PCDH15 HOXC4 COL13A1
REC8 LYPD1 C1QTNF4 HOXC6 CDH24 COL2A1 ITGA8 NR2F1 TTC24 HOXC10 UNC5C PIANP SHISA8 OBP2A EFS COL9A1 ANO8 KCNN1 SIX5 PAX2 TTC28 HOXB5 SOBP OR7E28P KCNH2
HOXD10 PCBP4 CHRND STOX2 DPP10 B4GALNT4 C20orf96 TRABD2B GPR173 CHST1 DISP3 CDH20 MAGED4B RP11-440D17.2 HOXD11 CHRNA7 ARHGAP33 RSPO1 UNC5B RP11-524C21.1 ZSCAN1 IP6K2 ZNF423 TNFRSF25 BOC
CACNB3 MDK GTF2IRD1 OR51A3P FAIM2 FBN3 VSTM2B TSPOAP1 MMP26 MSI1 ZNF385C MIB2 MEIS1 ATAT1 NPAS4 DMRT3 AUTS2 PLEKHG4B RCOR2 CDH15 ZNF516 MEX3A DCHS2 KLHL14 BAHCC1
RHPN1 PRR36 SCX TRPM5 OR52R1 SEPTIN6 SHC2 HOXA3 FGF17 H2BW2 PCDHGC3 BRSK1 LZTS1 MMP23A LY6H CCDC88C LPAR2 DCC DPYSL4 ETV4 CACNB1 HOXD9 HOXA4 GABBR1 OBP2B
CCDC74B TEAD2 SSBP3 SRF MATCAP1 OR51A9P RP11-96L14.8 HOXA2 ZMAT4 COL26A1 MFAP2 ADGRG2 WT1 SPSB4 PRDX3P3 RPS27P25 EVL TMEM178A KCNE5 RP13-395E19.2 HOXB6 C2CD4C CCDC154 SYNGAP1 CACHD1
KDM2B TRDN AMPH RP11-579D7.8 NCAM1 DENND5B LA16C-349E11.1 BCL7A RP11-404J24.1 ATXN7L2 FTH1P6 GDNF HOXD4 CTD-2521M24.13 EGFLAM AKAP8L COL11A2 PTOV1 NUP58P1 MAP2 RTL5 PABPN1 CCT8L1P TGIF2 AC009336.19
NKAIN3 PLA2G4B ATN1 LIM2 MPPED1 PLEKHG2 RP11-1212A22.4 ENPP7P11 MPP3 SMARCD3 DBN1 HEXD PCED1A AC138969.4 OR51F1 IZUMO4 SLC22A17 NPIPA1 LRFN5 DLG4 PTMS EFNB3 EBF4 CRTC1 NR2F2
RP13-608F4.5 BGLAP MEF2B DAPL1 CRIPTOP7 CORO6 GAL3ST3 JUND LUC7L JPH4 RRP7BP ZNF362 CHRNG CTD-3018O17.5 HOXC8 NOL4L MYO15A BRINP1 STMN1 CASP9 PLEKHG1 GOLGA2P7 RP11-129O7.2 COLGALT2 NFATC4
UBALD1 CDH7 DGKK AGER ZBTB46 RAB34 SPTB RP11-213G2.5 DDAH2 AC139712.2 PSD2 OR51A7 TSC2 RP11-325P15.1 FGD1 FBLN7 MARCKSL1 TMEM132D TCF7L1 B4GALNT3 OR51A8P SMO NOVA1 SLC15A1 HOXB3
EMILIN3 MAMSTR RP13-395E19.4 ROBO2 GNB3 SCNN1D CROCC FAM171A2 HOXC9 SNTG2 PACS2 MXD3 LMX1B MEIS2 TRIL TRIM45 CDK10 YPEL1 PRRT2 ITM2C ANKRD13B PRTG NPIPA7 KIF26B KNDC1
CES5AP1 NREP ZNF521 LRTM2 PTK7 UNK DTX3 CPXM1 GARIN5B STOX1 PDCD7 C1QTNF3 PKMP3 AL513523.1 AL513523.2 CHN1 SSBP4 GLT1D1 NLGN2 CTXN1 ARGLU1 IL11RA ARK2C RP11-261B23.2 CCT6A3P

Transcription factor: MEOX1 (mesenchyme homeobox 1)
